# negative regulation of non-motile cilium assembly (GO:1902856)

Organism: Mus musculus
Source: miEAA, GO Annotations indirect mature

microRNAs (10):
mmu-miR-1192 mmu-miR-124-3p mmu-miR-129-5p mmu-miR-17-5p mmu-miR-328-3p mmu-miR-34b-5p mmu-miR-495-3p mmu-miR-5110 mmu-miR-541-5p mmu-miR-547-3p
